Organism: Homo sapiens
Source: KEA3, Cheng.PPI library
Content: binding partners compiled by Cheng and colleagues

Interacting proteins (22):
ATG4B CALM1 CAMK1 CAMK4 CEP63 ESYT2 FANCI FLNC GCN1 IQGAP2 IRAK1 MAPK14 NEDD4 OBSL1 PRKACA PRKAG1 PRKDC SGK1 SLC25A11 SMC1A SMC3 XPOT

Kinase: CAMKK2 (calcium/calmodulin dependent protein kinase kinase 2)
